microRNA set: CAGCCGU
Species: Gallus gallus
Database: miEAA, miRBase Seed family mature

microRNAs (1):
gga-miR-12265-3p
